PMC7312833 F5
Homo sapiens, Enrichr library PFOCR Pathways 2023

Study: PMC7312833
Set type: genes read from a pathway figure of a published paper
Resource: https://pfocr.wikipathways.org/

Genes (10):
- LCN2 (lipocalin 2)
- CCL12
- CCL2 (C-C motif chemokine ligand 2)
- STAT3 (signal transducer and activator of transcription 3)
- CXCR3 (C-X-C motif chemokine receptor 3)
- CCR5 (C-C motif chemokine receptor 5)
- GFAP (glial fibrillary acidic protein)
- CXCL10 (C-X-C motif chemokine ligand 10)
- ITGB3 (integrin subunit beta 3)
- CCR2 (C-C motif chemokine receptor 2)
